# CONOTRUNCAL ANOMALY FACE SYNDROME

Organism: Homo sapiens
Source: DisGeNET, all sources
Class: Disease or Syndrome

Score 0.3 or more (16):
TBX1, COMT, DGCR8, ARVCF, CRKL, DGCR, FGF8, GP1BB, RREB1, HIRA, UFD1, DGCR6, ESS2, SEC24C, DGCR2, JMJD1C

Score below 0.1, mostly text-mined (2):
- CXCL8 (C-X-C motif chemokine ligand 8)
- AWAT1 (acyl-CoA wax alcohol acyltransferase 1)

UMLS: C0795907
